TGBC24TKB
Homo sapiens, Harmonizome dataset GDSC Cell Line Gene Expression Profiles

A immortal human cell line cell that has the characteristics: Japanese gallbladder carcinoma established from metastated ascite. Cell growth is slow. (Cell Line Ontology, CLO_0050018)

Set type: cell line
Association: gene-cell line associations by differential expression of gene across cell lines
Measurement: gene expression by microarray

High expression (624):
LETMD1, ALPG, NLE1, FAM13C, TJP3, PDE1B, LPCAT4, TMCO6, GSPT1, PHF1, TAS2R7, OR2S2, EXOSC1, CEACAM6, DKKL1, CYLC2, MAN2C1, MYH2, CFAP74, VAPA, EFNA2, CACNG5, PLA2G10, SLC26A6, AXIN1,
TKT, CEACAM5, GRIP1, GCLC, AOC2, KIAA0319, RSL1D1, GLYAT, NPHS2, HNF1A, KAT2A, SLC22A14, FBXL8, TM9SF4, MRPS18B, LRP4, SEMA4G, NFRKB, PHKG1, ETFB, RAD52, TM4SF20, TRAPPC6A, FA2H, STATH,
PCDHGA10, MLX, STX16, CYP4F3, CYP2C19, POLR2C, NMB, DCUN1D4, ATOH1, CASP10, DNM2, FHL5, NELFA, MINK1, MRPL2, GSTA1, TFDP3, OR7E24, CBLC, TCAP, MCF2L2, AP4E1, CLEC4E, MKRN1, ELMO3,
INO80B, DRD4, MTMR7, PRR15L, GZMH, PBLD, ADAM3A, PROC, INS, MOSPD3, ATL2, AKR1B10, SPG7, OR52A1, GRIK4, RBMY2FP, TMUB2, HYPK, TRPC7, LMX1B, PDE7B, SCN2B, ABCC2, PTCH2, CASC3,
MTHFSD, AOC3, SI, MST1L, RPL37A, NOL12, AKR7A3, LILRA1, COX15, HIGD2A, SEMA7A, WDR55, HPSE2, H2AC4, RNF126P1, HIBADH, GRM7, DYRK1B, ACTR5, RAP1GAP, DDX54, GHRHR, HBB, PCDHA5, THRA,
PNPO, OR10H1, TRPC5, AKR7A2, SLC22A13, ADGRD2, VWF, POM121, SFSWAP, RPL27A, SAFB2, ZNF574, TTTY2, PNLIPRP2, OGFOD2, NSUN6, CPLX2, MUC3B, S1PR2, EPHX3, FAM120C, OR2H2, DUSP21, PYY, ZXDB,
MTMR11, LBX1, TAS2R3, GH2, PRMT8, CA1, ABHD2, HBZ, CDK10, TSR1, IMPACT, MPP3, CBR1, TTC22, MMP25, FLJ20712, ABCF2, TNPO1, EEF1G, MAP2K7, SSTR4, CCDC14, AIPL1, MUSK, CFL1,
SPRR2C, ELF3, RAB3D, RAPGEF1, KCNK5, BTAF1, GABRR2, GSTA3, IGF2-AS, ANKHD1, IGLC1, FBXW12, CSAD, CD209, MAFG, ZNF701, SRI, CAPN10, SEC11A, TIGD6, GDNF, KCNJ14, CYP4F11, SPAG11B, NECAB2,
APOBEC1, ZNF552, CIB1, ADRA1B, NOL3, SLC22A7, ATP8B1, ABHD11, PLA2G2D, XAB2, AKR1C4, TMEM143, SNX15, ARR3, PPP1R14D, SF3B2, RAB40B, PPY2P, NCOR2, B3GALT4, OR7A10, STN1, KHDRBS2, GK2, OR12D3,
MYOD1, WSB1, CEACAM3, CCL13, DGCR11, CYP4A11, ENTPD2, EIF4E2, GOSR1, AMN, CRY2, SLC44A4, FGF8, RS1, CACNA1G, OCEL1, KCNE1, DOK4, AREG, TNRC6B, LOC157562, CLEC4A, FKSG49, GNB5, PTGDR,
KLHL28, EZH1, CIDEC, ALDOC, PBOV1, LHPP, HTR1B, ERN2, TIPARP, SPINK5, COG7, CASQ1, PLA2G1B, GRM3, SLC17A4, EPHX1, MYBPC3, ESS2, CALML4, RARB, ACSBG2, GRTP1, GRM6, CSHL1, ZNF137P,
FECH, FTL, KAZALD1, ING4, VSX1, CYP17A1, SARDH, UGT2A1, ECH1, CNKSR1, CBR3, ARHGAP26, HP, ATP9B, SLC13A2, KLF1, GSG1, RBM22, SPTBN5, VPS39, MBTD1, PAX4, VEZT, KYAT1, PDK2,
AGAP4, CMA1, TSKS, TTC31, CYP3A5, NR2E3, ABCC3, TIAL1, G6PC2, SQLE, FGF23, KCNAB3, PPFIA3, DGCR6L, AMOT, MRPL49, SULT2B1, SLC67A1, SYTL2, KCNE2, TCERG1, GCM2, GSDMB, SREK1IP1, OR1D2,
KCMF1, GPX2, MYH14, GAST, H2AC8, UGDH, ST8SIA2, ACBD4, ABCC1, RAB3IL1, FRMPD1, VHL, TRAK1, ADH1A, NDUFA2, NECTIN1, RBBP5, HDLBP, STRN4, TACR2, MACROD1, KIR3DL1, DEFA5, AANAT, CACNB3,
DYM, TRDN, AGER, SERF2, ASB7, ATP5MC1, HAO2, PRAMEF5, MYH7, RMND5A, YOD1, TAF9B, EFR3B, CHRNB3, PLEKHG6, NHERF4, FN3KRP, ETV2, TSPY1, SYCP1, CYP2C18, GOLGA3, KNG1, HSD11B2, GYPB,
KCNV1, SRC, MTRF1L, AKR1C2, GYPE, MBL1P, PIWIL2, TERF2, SPATA2, TXN, ASB4, SLC28A1, ALDH3B1, GALR1, DUSP8, GTPBP3, ATXN3L, SENP7, TSSK2, KMT2D, SLC35E1, NAG18, PRKN, RAPGEFL1, TRAPPC4,
NSUN7, IFNA6, SF3A2, NCR3, AKR1C1, NR1I3, LILRA5, CYSLTR1, ATP6V0A1, AKR1C3, CTTN, RREB1, ZNF197, APBB3, GCNT3, DPEP3, GCA, TMEM62, ACSBG1, CA5A, KRT35, SCRIB, CRYGC, CLIP2, AIP,
EPHA7, TST, SERPINC1, FBXW10B, DNAI2, OPHN1, TAAR3P, FAM90A1, RAVER2, CDC42EP2, UGT2B4, NCKIPSD, CIAO3, CAPN5, SOX3, CYP3A4, FETUB, HARS2, STK39, VPS52, TAB1, CHRM4, UNC93B1, PPP1R11, B3GALT1,
ARG1, ADIPOQ, GAK, NPFFR1, VPS33B, VASP, EDA, BNIP1, FCGBP, GNAT1, TRIM17, DNASE2B, BCL2L11, TACC2, WDR43, N4BP3, ATP9A, PRDM8, CEP170B, FTCD, SLC2A2, MICA, GHRH, RECQL5, YTHDF1,
FOSL2, SCAMP2, SIGLEC8, C9, ADH6, WDR45B, ADH1B, HAUS2, MED24, RAB40C, LILRB4, PLD2, CENPO, FAM50B, TOP3B, ZNF343, F12, SCAND1, PRO2964, EMX1, OR10C1, CLASRP, DNAI7, PDE6G, GABRD,
LIN37, CYP2C9, GRAP, BSPRY, ZNF335, LZTS3, TXNRD1, DDX41, RFPL1, NDRG3, IL5RA, NOX1, TEAD3, AGMAT, CST5, NPM1, DCAKD, FFAR2, CRHR2, SREK1, TSKU, PRMT7, TRPM6, MXI1, CCL18,
KIF17, MS4A2, OR5I1, COL8A1, CCL23, DDX27, TCL6, HSPB7, H4C6, CCR2, ZC3H7B, ZC3H3, AMBP, AGTR1, IL13, ASIP, RAB9BP1, P2RY4, NGRN, PDE6C, CCDC9, SEMA3B, SERTAD3, ASCL3, SLC17A2,
SNRPA1, TMEM41B, SLC12A3, ITPKC, PACRG, KIF13B, ZNF235, KLC2, CACNG1, APAF1, ZP2, DIAPH1, PRX, NDOR1, FBXO40, HAPLN2, SPSB3, TRIM15, CFAP45, SEMG1, SMG5, CDX2, PCBD1, OSGIN1, FRS3,
CALCOCO1, NEU2, PMS2P4, EPB41L1, DPY19L1P1, ADAMTS8, GORASP2, TBC1D15, SLC8A1, TAC3, TNXB, LINS1, IFNA14, MYL1, ADPRH, HOXB8, TMPRSS4, KIR2DS4, UPK1A, ATG4B, TAOK1, TMEM80, SLC16A5, KLK6, KLHL25,
WDR4, DUS2, KLK8, CALCR, COA3, SUPT5H, MTNR1A, TTLL1, PIDD1, ETV4, PZP, ERAL1, PSMB3, ATP5MC2, RARA, OPRPN, NKX2-8, TMEM160, PAPOLG, RNPEP, CRYBB3, ADGRB1, AIRE, ASL

Low expression (193):
RAP1GDS1, RCAN1, PSMD14, COPS3, ZSCAN32, NME7, PDIA6, RIOK2, FANCC, MGAT2, LZTR1, UMPS, ITFG1, MRPL15, GFOD1, FBXO3, DDX5, EIF4G2, GNA12, JTB, ATP5PF, SESN1, PLA2G12A, UBE2E1, CTNNAL1,
CTNNA1, HSPA5, COQ2, WDR26, ARL5A, STRAP, PSMC3, DDX1, VPS13B, TMEM39A, UBA5, PSMB7, TMEM177, FASTKD5, CLIC4, SARS1, CLDND1, ZNF200, SCPEP1, SH2B3, COPS4, DNAJC7, KEAP1, CRBN, ZNF322P1,
HNRNPM, PDP1, SLC35A5, ZMYM4, AGO1, ATP6V1B2, SLC9D1, PSMD10, KIDINS220, PBX3, GPALPP1, MRPS28, HRAS, CAPRIN1, PSMG1, AMZ2, EIF2B3, BTN2A2, NIPSNAP2, TRRAP, MTCP1, CHD9, CEP162, MTERF3, SELENOF,
ZNF232, FBXW7, GDAP2, EXOSC9, ASAP1, SNX16, PSMD12, TSN, MOSPD1, SSBP2, RANBP2, UBE2L3, HCFC2, CUL1, ERCC3, DARS2, GRSF1, DNAJA2, COMMD3, NOL11, RDH14, MTDH, ACO1, PPP2CA, CYB5R4,
PPP3CB, SIL1, ARHGEF2, ATG3, CORO1C, BSG, VAMP7, ACTR2, SLC25A12, PSMA1, TMED5, ZSCAN5A, TMX1, FMR1, ZNF688, RAP1A, HNRNPU, ASCC3, H2AZ1, PSMD6, ACOX1, ZNF273, CRTC1, PAK2, PSMC1,
SFT2D2, ERH, EML4, SLC39A8, SLC38A2, RRAGC, TRNAU1AP, SMURF2, HTATSF1, TRA2B, HLA-DRB1, SLC25A51, ATRN, GPSM3, CRKL, CYP20A1, ACYP2, DVL3, PGGT1B, XRCC5, R3HDM1, TRIM32, NAGK, ZDHHC4, TMCO1,
TUBGCP5, VBP1, UBE2D3, FKBP3, ACADM, CDKN2C, SLC30A9, IFNAR1, SCYL2, FLNA, AIFM1, NSMAF, AASDHPPT, SETX, HSPA13, SETD1A, TCTA, APOLD1, APOBEC3C, RABEP1, ZNF586, ERP44, IKBKE, CCNH, DET1,
PCNA, ANAPC1, RASA2, PAXIP1, NDUFA1, ZMYM6, ATF6, GSTCD, BBS7, TPST2, DERA, HCCS, GGPS1, CEP104, SMARCA1, SNRPB2, FNBP1, HERPUD1
